Organism: Homo sapiens
Source: ChEA3 tissue library, muscle
Content: genes co-expressed with the factor in samples of this tissue

Co-expressed genes (300):
ULK1, FLYWCH1, FAM219A, PPP2R5B, WBP2, UBALD1, GNA11, NR1H2, MOB2, ZBTB7B, PHF1, TOLLIP, DNAJB2, CNPPD1, ADAMTSL5, MAFG, MED25, ZBTB4, CRTC2, NHERF2, ZBTB7A, FAM234A, PIGZ, HSF1, YJU2B,
ARL8A, DUSP8, RFNG, DLGAP4, SYVN1, ATG9A, MAP3K10, MIB2, ZFAND3, TICAM1, AKT1S1, TBC1D17, ARID5A, ZFTRAF1, USP20, SELENOO, CAMTA2, RNPEPL1, PKD1, ABTB1, PLEKHM2, CHMP4B, CLASRP, UNKL, TMEM63B,
VPS37C, SPSB3, OSGIN1, FBXW5, INTS11, KLC2, MAP2K3, ANAPC2, DAPK3, EVI5L, BAG3, ATG2A, RAB40C, CDK11B, MGRN1, FBRSL1, ZNF579, TPRG1L, SCAF1, TMEM175, SLC25A28, NAPA, ZNF865, RXRB, PKN1,
SLC66A2, FBRS, PIP4P1, SLC6A8, TESK1, PPP1R37, ZC3H3, KLHL21, VEGFB, GRAMD1A, IQSEC2, PLPPR2, SH3BP5L, PNPLA2, INTS15, CLTB, PDLIM1, MAP2K7, MAP1LC3A, IGHMBP2, SHARPIN, USF2, HSF4, ZSWIM9, ZER1,
LONP1, PEX14, ANO8, ABCD1, CCDC9, TRIM3, ZNF319, IRF2BP1, CC2D1A, CIC, ASCC2, ZHX2, AXIN1, FHIP2B, D2HGDH, MAP1LC3B, RRAD, CEBPB, ELL, FO538757.1, TSSC4, WASH3P, CTU2, FIZ1, APBB3,
ASPSCR1, RP11-274B21.3, TMEM204, CASKIN2, EPS15L1, WASH2P, POMT1, DGAT1, CCDC92, AC093838.4, ZNF358, REXO1, CCDC106, MAP2K2, C11orf68, SPATA2, TOM1, MAF1, ENGASE, MIGA2, GSK3A, RGS11, NFIC, HDAC10, UBALD2,
NAXD, DGKZ, PDE4A, FN3K, PITPNM2, FKRP, INAFM1, PLCD3, CARD19, EPN1, METTL25B, CUEDC1, RANBP10, ARRDC1, RP11-5A19.5, ABCF3, POLRMT, TLE5, FAM193B, MEF2D, SETD1B, ZNF524, RNF208, RNF166, SH2B1,
PPP1R27, MAN2A2, ASIC3, THEM6, RAB11B, TMEM8B, SLC9A8, MIR1199, UBAP1, UCKL1, SNN, TNFSF13, KMT2B, ZNF787, MAU2, RGL2, VAMP2, TOM1L2, DNAJC4, CBX7, RELA, ARAF, ZNF276, ZNF672, RERE,
NPDC1, HEXD, PRPF40B, NPRL3, GLI4, FASTK, PRR12, CCDC9B, RNF10, TXNDC11, HOOK2, VPS9D1, CDC37, RP11-274B21.4, ADRM1, URGCP, NFE2L1, MUS81, PIM3, DVL1, PRICKLE3, PDLIM7, EXD3, CRYAB, TLE2,
MLXIP, NACC2, MBD6, TMUB1, DOHH, TIMM44, FBXL15, PWWP2B, AGPAT3, CLCN7, SYNGR2, PICK1, DENND4B, TMEM150A, TBC1D25, ORMDL3, DPH1, C8G, MBD1, TRPM4, SLC48A1, SDR39U1, INTS1, ATP5F1D, ACAP3,
LCAT, PNMT, SYNPO, VPS4A, ZNF777, EXOC3, CD99L2, TSNARE1, ZNF444, MYPOP, EEFSEC, STK40, JMJD6, HDAC11, BCL7B, MIDN, TMEM250, NFIX, GRK2, THAP4, FBXO31, DUS1L, PIDD1, MCOLN1, RUSC2,
NR1D1, NPEPL1, ATP6V0C, UBTD1, PTPN23, CPLX1, SYMPK, MAPKAPK2, PELI3, TAFAZZIN, SCYL1, STK11, RP11-599B13.6, QTRT1, WDR45, WASHC1, LGI4, CLPTM1, CPTP, SPPL2B, PPP1R12C, PPDPF, LDLRAP1, FAM3A, DAB2IP

Transcription factor: MAFK (MAF bZIP transcription factor K)
